tracheal disease
Xenopus tropicalis, Alliance of Genome Resources disease annotations

Diseases involving the TRACHEA.

Identifier: DOID:3225
Synonyms: tracheal diseases; tracheal disorder
Parent terms: is a respiratory system disease; is a upper respiratory tract disease
Child terms with annotated genes: tracheal stenosis (3); Tracheoesophageal Fistula (14)
Evidence codes: IEA electronic annotation

Associated genes (2):
- fgfr2 (fibroblast growth factor receptor 2): marker via orthology, IEA based on Fgfr2 (Rno)
- bmp4 (bone morphogenetic protein 4): marker via orthology, IEA based on Bmp4 (Rno)

Further genes annotated to more specific terms (17):
mims1 pcsk5 ctnna3 cplane2 mycn hnf1b drd1 zic3 gli2 dync2h1 tgfb1 nog fn1 ift172 qsox1 shh tbc1d32
